GO term: ligand-gated monoatomic cation channel activity
Species: Homo sapiens
Database: Gene Ontology annotations
Description: Enables the transmembrane transfer of an inorganic cation by a channel that opens when a specific ligand has been bound by the channel complex or one of its constituent parts.
Identifier: GO:0099094
Parent terms: is a monoatomic cation channel activity; is a ligand-gated monoatomic ion channel activity
Child terms with annotated genes: extracellularly ATP-gated monoatomic cation channel activity (7); intracellularly cyclic nucleotide-activated monoatomic cation channel activity (11); calcium-activated cation channel activity (26); intracellular sodium-activated potassium channel activity (2); inward rectifier potassium channel activity (28); ligand-gated sodium channel activity (18); acetylcholine-gated monoatomic cation-selective channel activity (17); serotonin-gated monoatomic cation channel activity (5); mitochondrial ATP-gated potassium channel activity (1); chloride-activated potassium channel activity (2); intracellularly phosphatidylinositol-3,5-bisphosphate-gated monatomic cation channel activity (3); ligand-gated calcium channel activity (28); glycine-gated cation channel activity (3)
Aspect: molecular function
Evidence codes: IDA direct assay; IMP mutant phenotype; ISS sequence or structural similarity

Genes annotated directly (3):
- BEST2 (bestrophin 2): enables, IMP PMID:35789156
- GRIA2 (glutamate ionotropic receptor AMPA type subunit 2): enables, ISS
- ZACN (zinc activated ion channel): enables, IDA (has input sodium(1+); has input potassium(1+)) PMID:26872532

Further genes annotated to more specific terms (134):
- CHRNB1 (cholinergic receptor nicotinic beta 1 subunit)
- P2RX3 (purinergic receptor P2X 3)
- TRPC3 (transient receptor potential cation channel subfamily C member 3)
- ABCC8 (ATP binding cassette subfamily C member 8)
- KCNK6 (potassium two pore domain channel subfamily K member 6)
- PKD2L1 (polycystin 2 like 1, transient receptor potential cation channel)
- CHRND (cholinergic receptor nicotinic delta subunit)
- KCNE2 (potassium voltage-gated channel subfamily E regulatory subunit 2)
- GRIN2D (glutamate ionotropic receptor NMDA type subunit 2D)
- TRPA1 (transient receptor potential cation channel subfamily A member 1)
- P2RX7 (purinergic receptor P2X 7)
- SCNN1B (sodium channel epithelial 1 subunit beta)
- GRIN3B (glutamate ionotropic receptor NMDA type subunit 3B)
- KCNMA1 (potassium calcium-activated channel subfamily M alpha 1)
- ITPR2 (inositol 1,4,5-trisphosphate receptor type 2)
- KCNT2 (potassium sodium-activated channel subfamily T member 2)
- KCNJ9 (potassium inwardly rectifying channel subfamily J member 9)
- KCNN2 (potassium calcium-activated channel subfamily N member 2)
- P2RX5 (purinergic receptor P2X 5)
- KCNJ15 (potassium inwardly rectifying channel subfamily J member 15)
- TRPM4 (transient receptor potential cation channel subfamily M member 4)
- KCNJ1 (potassium inwardly rectifying channel subfamily J member 1)
- CATSPER4 (cation channel sperm associated 4)
- CALHM1 (calcium homeostasis modulator 1)
- KCNJ2 (potassium inwardly rectifying channel subfamily J member 2)
- TRPV1 (transient receptor potential cation channel subfamily V member 1)
- KCNJ14 (potassium inwardly rectifying channel subfamily J member 14)
- CHRNA7 (cholinergic receptor nicotinic alpha 7 subunit)
- KCNJ10 (potassium inwardly rectifying channel subfamily J member 10)
- CHRNA4 (cholinergic receptor nicotinic alpha 4 subunit)
- MCOLN1 (mucolipin TRP cation channel 1)
- KCNJ8 (potassium inwardly rectifying channel subfamily J member 8)
- KCNMB4 (potassium calcium-activated channel subfamily M regulatory beta subunit 4)
- P2RX2 (purinergic receptor P2X 2)
- GRIN2A (glutamate ionotropic receptor NMDA type subunit 2A)
- CCT8L2 (chaperonin containing TCP1 subunit 8 like 2)
- GRIA1 (glutamate ionotropic receptor AMPA type subunit 1)
- GRIN3A (glutamate ionotropic receptor NMDA type subunit 3A)
- KCNMB1 (potassium calcium-activated channel subfamily M regulatory beta subunit 1)
- GRIK3 (glutamate ionotropic receptor kainate type subunit 3)
- MCOLN2 (mucolipin TRP cation channel 2)
- P2RX4 (purinergic receptor P2X 4)
- KCNH3 (potassium voltage-gated channel subfamily H member 3)
- TPCN1 (two pore segment channel 1)
- HCN2 (hyperpolarization activated cyclic nucleotide gated potassium and sodium channel 2)
- KCNJ12 (potassium inwardly rectifying channel subfamily J member 12)
- KCNH7 (potassium voltage-gated channel subfamily H member 7)
- P2RX1 (purinergic receptor P2X 1)
- TMEM63B (transmembrane protein 63B)
- KCNN4 (potassium calcium-activated channel subfamily N member 4)
- CHRNA10 (cholinergic receptor nicotinic alpha 10 subunit)
- ASIC2 (acid sensing ion channel subunit 2)
- KCNK1 (potassium two pore domain channel subfamily K member 1)
- TMEM63A (transmembrane protein 63A)
- KCNH2 (potassium voltage-gated channel subfamily H member 2)
- GRIK5 (glutamate ionotropic receptor kainate type subunit 5)
- GRIN2B (glutamate ionotropic receptor NMDA type subunit 2B)
- CNGB1 (cyclic nucleotide gated channel subunit beta 1)
- CHRNA3 (cholinergic receptor nicotinic alpha 3 subunit)
- KCNK18 (potassium two pore domain channel subfamily K member 18)
- GRIK2 (glutamate ionotropic receptor kainate type subunit 2)
- CHRNB3 (cholinergic receptor nicotinic beta 3 subunit)
- CHRFAM7A (CHRNA7 (exons 5-10) and FAM7A (exons A-E) fusion)
- KCNJ18 (potassium inwardly rectifying channel subfamily J member 18)
- HTR3D (5-hydroxytryptamine receptor 3D)
- TPCN2 (two pore segment channel 2)
- CNGA3 (cyclic nucleotide gated channel subunit alpha 3)
- CHRNG (cholinergic receptor nicotinic gamma subunit)
- KCNJ16 (potassium inwardly rectifying channel subfamily J member 16)
- CNGA4 (cyclic nucleotide gated channel subunit alpha 4)
- TRPM5 (transient receptor potential cation channel subfamily M member 5)
- KCNJ3 (potassium inwardly rectifying channel subfamily J member 3)
- KCNMB3 (potassium calcium-activated channel subfamily M regulatory beta subunit 3)
- RYR2 (ryanodine receptor 2)
- SCNN1G (sodium channel epithelial 1 subunit gamma)
- CHRNA2 (cholinergic receptor nicotinic alpha 2 subunit)
- CHRNA9 (cholinergic receptor nicotinic alpha 9 subunit)
- AQP1 (aquaporin 1 (Colton blood group))
- TMEM63C (transmembrane protein 63C)
- KCNJ6 (potassium inwardly rectifying channel subfamily J member 6)
- MCOLN3 (mucolipin TRP cation channel 3)
- KCNN1 (potassium calcium-activated channel subfamily N member 1)
- RYR1 (ryanodine receptor 1)
- CNGB3 (cyclic nucleotide gated channel subunit beta 3)
- CNGA1 (cyclic nucleotide gated channel subunit alpha 1)
- CHRNA1 (cholinergic receptor nicotinic alpha 1 subunit)
- CHRNE (cholinergic receptor nicotinic epsilon subunit)
- HTR3C (5-hydroxytryptamine receptor 3C)
- KCNH6 (potassium voltage-gated channel subfamily H member 6)
- HTR3B (5-hydroxytryptamine receptor 3B)
- CHRNA5 (cholinergic receptor nicotinic alpha 5 subunit)
- KCNA10 (potassium voltage-gated channel subfamily A member 10)
- ANO10 (anoctamin 10)
- KCNJ11 (potassium inwardly rectifying channel subfamily J member 11)
- HCN4 (hyperpolarization activated cyclic nucleotide gated potassium channel 4)
- ANO1 (anoctamin 1)
- GRIA3 (glutamate ionotropic receptor AMPA type subunit 3)
- ASIC4 (acid sensing ion channel subunit family member 4)
- BNIP1 (BCL2 interacting protein 1)
- CCDC51 (coiled-coil domain containing 51)
- ASIC3 (acid sensing ion channel subunit 3)
- ITPR3 (inositol 1,4,5-trisphosphate receptor type 3)
- CHRNB4 (cholinergic receptor nicotinic beta 4 subunit)
- ANO6 (anoctamin 6)
- HTR3E (5-hydroxytryptamine receptor 3E)
- PKD1L3 (polycystin 1 like 3, transient receptor potential channel interacting)
- GRIN1 (glutamate ionotropic receptor NMDA type subunit 1)
- KCNN3 (potassium calcium-activated channel subfamily N member 3)
- KCNT1 (potassium sodium-activated channel subfamily T member 1)
- KCNJ13 (potassium inwardly rectifying channel subfamily J member 13)
- P2RX6 (purinergic receptor P2X 6)
- TRPM8 (transient receptor potential cation channel subfamily M member 8)
- CATSPER2 (cation channel sperm associated 2)
- KCNMB2 (potassium calcium-activated channel subfamily M regulatory beta subunit 2)
- SHROOM2 (shroom family member 2)
- ASIC1 (acid sensing ion channel subunit 1)
- HTR3A (5-hydroxytryptamine receptor 3A)
- KCNJ4 (potassium inwardly rectifying channel subfamily J member 4)
- RYR3 (ryanodine receptor 3)
- SCNN1A (sodium channel epithelial 1 subunit alpha)
- HCN1 (hyperpolarization activated cyclic nucleotide gated potassium channel 1)
- GRIK1 (glutamate ionotropic receptor kainate type subunit 1)
- CNGA2 (cyclic nucleotide gated channel subunit alpha 2)
- SCNN1D (sodium channel epithelial 1 subunit delta)
- GRIK4 (glutamate ionotropic receptor kainate type subunit 4)
- KCNJ5 (potassium inwardly rectifying channel subfamily J member 5)
- PKD2 (polycystin 2, transient receptor potential cation channel)
- ITPR1 (inositol 1,4,5-trisphosphate receptor type 1)
- CATSPER1 (cation channel sperm associated 1)
- CHRNB2 (cholinergic receptor nicotinic beta 2 subunit)
- ABCC9 (ATP binding cassette subfamily C member 9)
- TRPM2 (transient receptor potential cation channel subfamily M member 2)
- ASIC5 (acid sensing ion channel subunit family member 5)
- CHRNA6 (cholinergic receptor nicotinic alpha 6 subunit)
